Organism: Homo sapiens
Source: Harmonizome dataset DisGeNET Gene-Disease Associations
Set type: disease
Association: gene-disease associations curated from genetic association studies
Measurement: genetic association by data aggregation from genome-wide association and other genetic association studies

Genes (21):
COL4A1 GJA1 PAX2 NFATC1 PLOD1 DLX2 PRKCA PRDM5 PRKCB GLI2 PRRT2 FOXO6 MYOC SH3PXD2B PTPN11 EGF TGFA PAX6 FOXC1 PITX2 BARX2

Gene set: Axenfeld-Rieger Syndrome
An autosomal dominant disease characterized by abnormalities of the front part of the eye, the anterior segment. (Human Disease Ontology, DOID_14686)
Link: https://www.disgenet.org/browser/0/1/0/C3495488
